negative regulation of canonical Wnt signaling pathway
Danio rerio, FishEnrichr library Phenotype GeneRIF

Set type: genes linked to the term through PubMed papers that mention both

Genes (13):
wnt4, ctnnb1, eaf1, ccr7, wnt11, hs2st1a, dixdc1a, wnt8a, gsk3ba, ptk7b, nkd1, slc35c1, eaf2
